Organism: Drosophila melanogaster
Source: Gene Ontology annotations
Aspect: molecular function
Evidence codes: IDA direct assay

Genes annotated directly (2):
- Porin2 (Porin2): enables, IDA PMID:14695259
- CG17140 (uncharacterized protein): enables, IDA PMID:14695259

GO term: porin activity
Enables the transfer of substances, sized less than 1000 Da, from one side of a membrane to the other. The transmembrane portions of porins consist exclusively of beta-strands which form a beta-barrel. They are found in the outer membranes of Gram-negative bacteria, mitochondria, plastids and possibly acid-fast Gram-positive bacteria.
Identifier: GO:0015288
Synonyms: porin
Parent terms: is a wide pore channel activity
